# performance

Organism: Homo sapiens
Source: Harmonizome dataset GeneRIF Biological Term Annotations
Set type: biological term
Association: gene-biological term associations from literature-supported statements describing functions of genes
Measurement: association by literature curation

Genes (228):
ACE ACTN3 ADA ADAM12 ADPRH ADRA2A ADRB2 ADRB3 AFP ALB AMACR AMH AMPD1 ANGPT2 ANKK1 APOA1 APOA5 APOE APP AQP4 AR ATXN2 AURKA BCHE BCL2
BDKRB2 BDNF BRAF BRCA1 BRCA2 CA9 CACNA1C CAMK2A CAPN10 CCND1 CD55 CDKN2A CEBPB CHRFAM7A CHRM2 CHRNA3 CHRNA4 CHRNA5 CHRNA7 CHRNB4 CKM CLEC10A CLOCK CLSTN2 CLU
CNR1 CNR2 CNTF COL5A1 COL6A1 COMT CORIN CRHR1 CRHR2 CRP CSF3 CST3 CTNNBIP1 CXADR CYBA CYP46A1 DAO DAOA DBH DCDC2 DEFB126 DEFB4A DELEC1 DPYD DRD1
DRD2 DRD4 DTNBP1 EDN1 EGFR EPO ERBB4 ERG ETV1 FABP3 FABP4 FGA FGB FGF2 FKBP5 FLT1 FMR1 FYN GABPA GATA1 GBA1 GDF15 GH1 GHRL GHSR
GJB2 GJB6 GNAS GNB3 GRIN2B GRN HCRT HIF1A HP HPX HTR1A HTR2A IFNG IGF1 IGF1R IGF2 IGFBP1 IGFBP2 IGFBP3 IKBKB IL10 IL17A IL1B IL6 IL6R
INS KCNJ11 KDR KLK3 LCN2 LEP LRRK2 MAOA MAOB MAPK1 MAPT MB MEF2A MEF2C MFAP5 MGAT1 MIR16-1 MLH1 MMP9 MSTN MTHFR MUC1 MUC16 NDUFS1 NEDD9
NEWENTRY NOS3 NPPB NR4A2 NRG1 NRG3 NTSR1 PAPPA PCA3 PCSK9 PDCD1 PDE5A PER3 PKD1 PLXNB3 POMC PPARA PPARD PPARGC1A PPARGC1B PPP3R1 PRKAG3 PRKN PRL PRMT5
PRNP PSEN1 PTEN REST RET RLN2 RNASEL RYR1 S100A1 S100A8 S100A9 S100B SCN2A SELENOH SEZ6L SFTPB SLC2A1 SLC2A4 SLC6A2 SLC6A3 SLC6A4 SNCA SOD1 SORCS1 SPP1
TFAM TFAP2B THBD TNF TNFRSF11B TNFSF11 TNNC1 TNNI1 TNNI3 TNNI3K TNNT2 TOMM40 TP53 TPH2 TREM2 TSC1 TSC2 TUBG1 TXN UBE3A UCN UCN2 UCP2 UCP3 VEGFA
WFDC2 WNT1 WWC1
